GO term: carbamoyl-phosphate synthase (glutamine-hydrolyzing) activity
Species: Escherichia coli K-12
Database: Gene Ontology annotations
Description: Catalysis of the reaction: hydrogencarbonate + L-glutamine + 2 ATP + H2O = carbamoyl phosphate + L-glutamate + 2 ADP + phosphate + 2 H+.
Identifier: GO:0004088
Synonyms: carbamoyl phosphate synthase (glutamine-hydrolyzing) activity
Parent terms: is a carbon-nitrogen ligase activity, with glutamine as amido-N-donor
Aspect: molecular function
Evidence codes: EXP inferred from experiment; IBA biological aspect of ancestor; IDA direct assay; IEA electronic annotation; IGI genetic interaction; IMP mutant phenotype

Genes annotated directly (3):
- carB (carbamoyl-phosphate synthetase large subunit): contributes to, IDA PMID:14718657; IGI with carA PMID:1737023; IMP PMID:4373646; IBA | enables, EXP PMID:4944634; IEA
- pyrB (aspartate carbamoyltransferase catalytic subunit): contributes to, IBA
- carA (carbamoyl-phosphate synthetase small subunit): contributes to, IDA PMID:1737023; IMP PMID:1827118; IMP PMID:4373646; IBA | enables, EXP PMID:4944634; IEA

Complexes and other annotated entities (1):
- Carbamoyl phosphate synthetase complex: enables, IDA PMID:6243630
